# tail-anchored membrane protein insertion into ER membrane

Organism: Rattus norvegicus
Source: Gene Ontology annotations
Aspect: biological process
Evidence codes: IBA biological aspect of ancestor; IDA direct assay; IEA electronic annotation; ISO sequence orthology; ISS sequence or structural similarity

A process of protein insertion into the endoplasmic reticulum (ER) membrane in which a tail-anchored (TA) transmembrane protein is incorporated into an endoplasmic reticulum (ER) membrane. TA transmembrane protein, also named type II transmembrane proteins, contain a single C- terminal transmembrane region.

Genes annotated directly (13):
- Bag6 (BAG cochaperone 6): involved in, ISS; ISO
- Camlg (calcium modulating ligand): involved in, IDA PMID:23041287; IBA; ISO
- Emc1 (ER membrane protein complex subunit 1): involved in, ISO
- Emc10 (ER membrane protein complex subunit 10): involved in, ISS; IBA; ISO
- Emc4 (ER membrane protein complex subunit 4): involved in, IEA; ISO
- Emc6 (ER membrane protein complex subunit 6): involved in, IBA; ISO
- Emc7 (ER membrane protein complex subunit 7): involved in, IEA; ISO
- Get1 (guided entry of tail-anchored proteins factor 1): involved in, IDA PMID:23041287; IEA; IBA; ISO
- Get3 (guided entry of tail-anchored proteins factor 3, ATPase): involved in, IDA PMID:23041287; IDA PMID:27226539; IBA; IEA; 1 more
- Get4 (guided entry of tail-anchored proteins factor 4): involved in, ISO
- Mmgt2 (membrane magnesium transporter 2): involved in, IBA
- Sgta (small glutamine rich tetratricopeptide repeat co-chaperone alpha): involved in, ISS; ISO
- Ubl4a (ubiquitin-like 4A): involved in, ISS; IBA; ISO

Genes annotated directly: involved in, ISS; IBA; IEA; ISO (5):
Emc2, Emc3, Emc8, Emc9, Mmgt1

Identifier: GO:0071816
Synonyms: protein insertion of tail-anchored membrane proteins into ER membrane; tail-anchored membrane protein insertion into endoplasmic reticulum membrane; type II transmembrane protein insertion into ER membrane
Parent terms: is a protein insertion into ER membrane
